Organism: Homo sapiens
Source: Harmonizome dataset CCLE Cell Line Gene CNV Profiles
Set type: cell line
Association: gene-cell line associations by copy number variation of gene across cell lines
Measurement: copy number variation by microarray

High copy number (668):
ZC3HC1, FABP5P3, LINC01003, LOC440704, KMT2C, FAM153B, STAG3L2, PMS2P5, GTF2IRD2, NCF1, SPDYE7P, NSUN5P2, POM121, LIMK1, METTL27, CLDN4, ABHD11, BICDL3P, CLDN3, DGKB, MIR4284, ELN, TMEM270, EIF4H, LAT2,
MIR590, RFC2, VPS37D, CASTOR2, NCF1C, RCC1L, GTF2IRD2B, GTF2I, TBL2, BCL7B, MLXIPL, MIR4651, RHBDD2, SNORA14A, FZD9, BAZ1B, POR, TMEM120A, MDH2, CCL26, STYXL1, CCL24, STAG3L3, NCF1B, STX1A,
DNAJC30, BUD23, FKBP6, CLIP2, LINC00570, ROCK2, TRIM73, STAG3L1, TRIM74, NSUN5P1, SPDYE5, POM121C, TRIM50, PIP, FDPSP2, GTF2IRD2P1, NSUN5, DTX2, LINC00898, TMEM248, SBDS, GTF2IRD1, ASL, LOC493754, CRCP,
LINC01005, OR2A5, GUSB, VKORC1L1, LINC00174, GTF2IRD1P1, SBDSP1, RABGEF1, SNORA22, CCT6A2P, ZNF680, YWHAEP1, LOC641746, ZNF107, PMS2P3, SRRM3, TAS2R40, HSPB1, SSC4D, YWHAG, TMEM139, GSTK1, CASP2, OR6V1, OR6W1P,
ZP3, FAM157A, MIR3914-2, MIR3914-1, ZNF727, CDPF1, KCTD7, OR2A12, OR2A25, OR2A2, OR2A14, UPK3A, INTS4P2, ZNF679, LOC441242, SIRAL2, LOC100287704, OR2F1, OR6B1, ZNF138, ZNF117, GALNT17, ERV3-1, ZNF273, STAG3L4,
PMS2P4, CCT6A3P, OR2F2, MIR3201, MIR4762, POMZP3, RIBC2, SMC1B, PRR34, PRR34-AS1, FBLN1, ZNF735, FAM131B, TAS2R60, TAS2R41, ZYX, EPHA1, CLCN1, OR9A2, WNT7B, ZNF736, LOC730668, GTSE1-DT, PKDREJ, TTC38,
TRMU, GTSE1, CELSR1, CHRNA3, CHRNB4, MIR3619, ZNF92, ZNF733P, PRSS1, SOFU1, KEL, TRPV5, ATXN10, LINC00899, TRPV6, EPHB6, GRAMD4, MIRLET7B, MIR4763, MIRLET7A3, MIR33A, MTRNR2L6, NOBOX, FGL2, PHETA2,
NAGA, CCDC146, CERK, CNPY1, EN2, GSAP, PPARA, MIRLET7BHG, TPK1, SMDT1, NDUFA6, RNF32, RNF32-DT, MIR153-2, LOC285889, KRT14, KRT9, LINC00244, MNX1, MNX1-AS1, NOM1, LMBR1, XRCC2, TBC1D22A, LOC100506585,
KRT13, LINC00974, SHH, WBP2NL, APTR, RSBN1L, PTPN12, SEPTIN3, CCDC134, FLJ40288, KRT19, KRT15, MIR595, UBE3C, DNAJB6, LRRN3, ACTR3B, MIR548F4, PHTF2, TMEM60, TNFRSF13C, RPL13AP17, SMIM45, SHISA8, TYW1B,
TPST1, CENPM, KRT42P, KRT17, KRT16, PLXNA4, KRT32, KRT38, KRT35, LOC100505782, KRT36, KRT31, KRT37, UPK3BL1, LINC00689, POLR2J2, C22orf46P, ESYT2, MIR5707, LOC728743, RARRES2, REPIN1, LINC00996, ZNF775, CUL1,
GIMAP4, GIMAP7, GIMAP8, LRRC61, ZBED10P, TAS2R39, GIMAP6, GIMAP1, TMEM176A, TMEM176B, GIMAP1-GIMAP5, GIMAP5, AOC1, MIR3907, CRYGN, WDR86-AS1, WDR86, GBX1, NUB1, MIR671, SMARCD3, CHPF2, ABCF2, ASB10, KCNH2,
ASIC3, ABCB8, POT1, TMUB1, FASTK, CDK5, LOC541473, SLC4A2, HYAL6P, WASL, HYAL4, ATG9B, NCAPG2, NDUFA5, IQUB, NOS3, LMOD2, ASB15, WDR91, TMEM140, CYREN, STRA8, OGFRP1, TMEM168, MIR490,
TCF20, AGK, PODXL, STMP1, SLC13A4, FAM180A, NUP205, ZNF277, ZC3HAV1L, KIAA1549, CHRM2, CNOT4, LOC349160, ZC3HAV1, SNU13, MTPN, LUZP6, SREBF2, CPA1, CEP41, MIR335, MEST, MESTIT1, CPA2, SSMEM1,
CPA4, CPA5, TMEM229A, SPAM1, AGBL3, GPR37, LOC154872, GPR85, SMIM30, EIF3IP1, AGAP3, EZH2, DLD, RHEB, MIR4468, TAS2R16, PRSS37, OR9A4, TAS2R38, CLEC5A, SSBP1, TAS2R3, TAS2R5, TAS2R4, AHCYL2,
SAMTOR, WEE2-AS1, DENND11, WEE2, RNF148, RNF133, PRKAG2-AS1, LOC100130880, CREB3L2, TMEM213, PTN, KRT33B, PRKAG2, EXOC4, DGKI, ATP6V0A4, SVOPL, KLF14, TSGA13, COPG2, SLC19A1, SYPL1, CDHR3, MEI1, LINC-PINT,
VIPR2, C7orf33, TNPO3, TPI1P2, NAMPT, AUTS2, KLHDC10, TMEM209, BPGM, PDIA4, CYP2D7, CYP2D6, NDUFA6-DT, AKR1B1, SLC35B4, SLC26A3, CBLL1, SLC13A1, LAMB1, GALNT11, LRGUK, LAMB4, FIGN, ZNF800, CLEC2L,
MIR592, MIR3654, KLRG2, FMC1, HIPK2, DTX2P1-UPK3BP1-PMS2P11, CCDC71L, TSPAN33, SMO, LOC407835, INSIG1, TRIM24, HBP1, IFT56, LUC7L2, FMC1-LUC7L2, LOC100129148, FEZF1, FEZF1-AS1, STRIP2, PNPLA8, PAXIP1-AS2, EFCAB10, RINT1, ZNF467,
KRABD3, ATXN7L1, SSPOP, GALNTL5, AKR1D1, ARMC10, NAPEPLD, RPL19P12, NDUFB2-AS1, ADCK2, NDUFB2, PMPCB, MIR29A, MIR29B1, DENND2A, MKLN1, ORAI2, ARF5, FSCN3, GCC1, PAX4, MIR4467, POLR2J, MIR5090, ALKBH4,
LRWD1, KDM7A-DT, MKRN1, RAB19, MRPS33, LOC93432, RNY4, SLC37A3, PAXIP1, PAXIP1-DT, HTR5A-AS1, GNAT3, HTR5A, MOXD2P, CALD1, METTL2B, IFRD1, LSMEM1, GARIN1A, LINC01000, ATP6V1F, KCP, LOC100130705, ZNF786, PSMC2,
ZNF425, IRF5, OPN1SW, CCDC136, CALU, DNAJC2, ZNF398, ZNF746, ZNF777, ZNF783, ZNF212, ZNF282, LOC155060, FLNC, AKR1B15, AKR1B10, GARIN1B, GIMAP2, SLC26A4-AS1, DUS4L, SLC26A4, BCAP29, LOC100289561, COG5, SPDYE6,
UBN2, DOCK4, PRKRIP1, GPR22, MIR4285, LRRC17, FBXL13, PIK3CG, PRKAR2B, SLC26A5, SRPK2, AASS, LINC02903, THAP5, DNAJB9, PTPRZ1, POLR2J3, ZNF767P, TBXAS1, LHFPL3-AS1, KMT2E-AS1, KDM7A, MIR129-1, LEP, PRRT4,
RBM28, MIR593, IMPDH1, RELN, SND1-IT1, HILPDA, ATP6V0E2, ATP6V0E2-AS1, CHCHD3, PRSS2, DYNC2I1, ARHGEF34P, OR2A7, LOC100630923, PMS2P9, SH2B2, CADPS2, SMKR1, LINC01004, SEMA3C, ZNF862, LRRC4, DPY19L2P2, KMT2E, CUX1,
LHFPL3-AS2, MAGI2-AS3, PARP12, MYL10, HGF, MGC27345, GNAI1, TSPAN12, WNT16, ING3, ORC5, SFMBT1, RASA4, MOGAT3, NAT16, MIR4653, VGF, SERPINE1, AP1S1, TRIM56, MAGI2-AS2, PRSS3P2, SPDYE2, SPDYE2B, PTPRF,
KDM4A-AS1, KDM4A, MIR182, MIR183, RNA5SP244, MIR96, NRF1, TMEM178B, CPED1, UBE2H, GRM8, MUC12, LOC100133091, CD36, FAM3C, PLOD3, CLDN15, ZNHIT1, FIS1, SRRT, TRIP6, EPHB4, SLC12A9, UFSP1, ACHE,
KRT34, PUS7, ACTR3C, IFT22, PPP1R3A, PRSS58, DNM1P41, AGBL1-AS1, MUC17, FAM185A, SND1, POP7, CDH13, KCND2, ST3GAL3, GIGYF1, GNB2, PILRB, ACTL6B, MOSPD3, PCOLCE, TFR2, LRCH4, PCOLCE-AS1, SAP25,
FBXO24, AGFG2, EPHA1-AS1, PCLO, ANKRD7, MIR3666, LSM8, HIP1, FOXP2, LINC00052, PMS2P1, SPDYE3, EPO, PILRA, PPP1R35, ZCWPW1, NYAP1, SPACDR, MEPCE, TSC22D4, GPC2, PVRIG, SEMA3A, COPS6, STAG3,
CASTOR3P, MIR4658, GAL3ST4, TRAPPC14, CNPY4, MBLAC1, LAMTOR4, TAF6, AP4M1, MCM7, MIR25, MIR93, MIR106B, RASA4CP, SPDYE1, SEMA3E, ZAN, GOLGA6L5P

Low copy number (1549):
PITPNM3, SCIMP, LOC100130950, UTP18, PSMB4, NME2, NME1-NME2, NME1, SPAG9, MIR4739, ENPP7, CBX8, MAL2, FDXR, CDR2L, HID1, GRIN2C, OTOP2, USH1G, NAT9, MIR3615, NHERF1, CD300LF, APOL4, SLC39A11,
SPATS1, NFKBIE, MIR4642, MIR4647, SLC35B2, TMEM151B, HSP90AB1, SLC29A1, MRPL14, TMEM63B, VWA2, DHX40, NUP85, GGA3, MRPS7, LOC100287042, MIF4GD, SUMO2, NT5C, ARMC7, ATP5PD, MRPL58, KCTD2, SLC16A5, SLC25A19,
CBX2, RNFT1, RPS6KB1, LOC400620, HLA-DRA, KRT16P2, TSEN54, CASKIN2, TMEM94, MIR3678, LLGL2, MBTD1, IL17F, IL17A, MIR206, MIR133B, GSTA3, MCM3, PGK2, CRISP3, CRISP2, TFAP2D, FBXO9, PLA2G7, ANKRD66,
GLYATL3, RHAG, SLC25A27, TDRD6, ENPP4, C6orf141, EFHC1, PAQR8, ENPP5, GSTA7P, LOC730101, MMUT, ENGASE, CRISP1, DEFB112, DEFB113, DEFB110, DEFB133, DEFB114, HLA-DRB1, ADGRF5, BRD2, GSTA4, CD300LB, TFAP2B,
OTOP3, COG1, SSTR2, VCF1, CPSF4L, GPRC5C, CD300A, GPR142, BTBD17, DNAI2, FADS6, SLC38A12, RAB37, CD300LD-AS1, CD300LD, HLA-DQA2, LOC100133286, HLA-DMB, CDC42EP4, CDC5L, DRC5, CAPN11, LINC03040, VEGFA, GTPBP2,
MAD2L1BP, RSPH9, MRPS18A, TJAP1, LRRC73, DLK2, POLR1C, YIPF3, XPO5, DNPH1, TTBK1, ZNF318, SLC22A7, CRIP3, POLH, SCARNA16, SNHG20, MTMR4, SEPTIN4, MIR4729, GFRAL, SMG8, GDPD1, PPM1E, JPT1,
MTVR2, MIR3614, COIL, SCPEP1, MTNAP1, GCM1, MIR301A, PRR11, MIR454, SKA2, TRIM25, RNF126P1, AKAP1, RAD51C, TBC1D3P1-DHX40P1, TUBD1, BTNL2, TSBP1, UNC13D, H3-3B, CILK1, ERLN, SMIM5, RECQL5, IDO2,
GSTA5, MEP1A, ADGRF4, FLJ45079, CENPQ, LGALS3BP, TIMP2, CANT1, SYNGR2, USP36, CEP295NL, TK1, AFMID, IL40, C1QTNF1-AS1, C1QTNF1, SOCS3, BIRC5, TMEM235, TMC6, TMC8, TNRC6C, MIR5685, ELOVL5, RPS16P5,
MCCD1, TMEM100, PCTP, MIR4524B, MIR4524A, ABCA6, ABCA9, ABCA10, ABCA8, TRAM2, KRT19P2, MIR492, RPL38, MGC16275, KIF19, GUCA1B, MRPS10, TBCC, ATP6V0CP3, BICRAL, PEX39, RPL7L1, KLHDC3, GNMT, CNPY3,
PTCRA, MEA1, RRP36, PPP2R5D, PEX6, CUL7, MRPL2, KLC4, PTK7, SRF, HLA-DMA, PSMB8, TAP2, PSMB8-AS1, ABCA5, AARS2, HCRTR2, MIR4641, PGC, FRS3, TOMM6, PRICKLE4, DEF6, ZNF76, FANCE,
CLPSL2, RPL10A, TEAD3, DGKE, C17orf67, OPN5, HCG23, TNXA, CYP21A1P, CYP21A2, FKBPL, ATF6B, WBP2, MIR4316, MIR4738, UNK, SAP30BP, GRB2, ADGRF1, CYP39A1, ADGRF2P, LOC100507351, MIR586, SOBP, LHFPL5,
SRPK1, GSTA1, TDRG1, CLPS, APOBEC2, OARD1, TSPO2, TREML1, TREM2, TREML3P, TREML5P, TREML4, TREM1, NCR2, TREML2, TAF8, TEX14, KLHL31, LRRC1, NOG, MAP2K6, TMEM14A, MAPK13, KCNK16, KIF2B,
GUSBP4, SOX9, KCNJ2-AS1, CLPSL1, SLC26A8, MAPK14, UBR2, GUCA1A, PRPH2, CUL9, BYSL, MED20, LINC01512, SCUBE3, FOXP4, TFEB, HSF5, MIR5690, ARMC12, YPEL2, TULP1, LGSN, TRIM37, SUPT4H1, TSPOAP1-AS1,
MIR142, MIR4736, OR4D1, OR4D2, MSX2P1, LINC00469, AIF1, SNORD84, NFKBIL1, ATP6V1G2, C4B, DXO, WHR1, C4B_2, C4A, MIR1236, NCR3, TNF, LST1, LTB, LTA, MMD, HLF, PPARD, CUEDC1,
MRPS23, BAG2, RAB23, DYNLL2, KCNJ16, VEZF1, SRSF1, BEND6, GALK1, RUNX2, TNFRSF21, KIFC1, ZBTB9, LINC02089, DDX39B, ATP6V1G2-DDX39B, SNORD117, NFYA, UNC5CL, LINC00951, MOCS1, SACK1B, CD300E, BRPF3, KCNK17,
KIAA1586, ZNF451, LPO, STXBP4, C7, KCNJ2, COX11, TTYH2, PRKCG, LEMD2, MLN, LINC01016, USP49, MIR1275, TCP11, SPDEF, SMIM29, HMGA1, PACSIN1, SNRPC, RPS10, NUDT3, RPS10-NUDT3, STK38, RNF43,
EPX, MKS1, SAYSD1, SPHKAP, MIR4646, APOM, LY6G5C, LY6G5B, CSNK2B, GPANK1, C6orf47, SNORD48, HSPA1B, SKIC2, NEU1, SNORD52, SNHG32, CFB, EHMT2, NELFE, SLC44A4, ZBTB12, C2, VWA7, VARS1,
SAPCD1, LY6G6C, LY6G6E, LY6G6D, CLIC1, MPIG6B, DDAH2, LY6G6F, ABHD16A, MSH5-SAPCD1, MSH5, LYNX1, GLO1, LY6D, KCNK5, CCDC167, CMTR1, RNF8, PIM1, PPIL1, TNXB, B3GALT4, RPS18, ITGB4, MYO15B,
PTCHD4, MIR21, PKHD1, DAXX, ZBTB22, TAPBP, PHF1, CUTA, MIR5004, BAK1, LINC00336, GGNBP1, UQCC2, CYTH1, PGS1, LOC100131047, AGER, AGPAT1, PBX2, RNF5, EGFL8, GPSM3, PPT2-EGFL8, PPT2, LOC100507547,
PRRT1, COL21A1, CDKN1A, RAB44, SRSF3, ETV7, PXT1, KIF6, COL11A2, RXRB, HLA-DPA1, MIR219A1, HSD17B8, HCG25, VPS52, SLC39A7, RING1, WDR46, PFDN6, RGL2, MPO, TSPOAP1, FLOT1, IER3, TUBB,
ATAT1, C6orf136, DHX16, NRM, PPP1R18, MDC1, C6orf132, TOM1L1, ANKFN1, PTP4A1, HLA-DOB, TAF11, ILRUN, BLTP3A, ABCC10, HSPA1A, HSPA1L, LSM2, TBC1D22B, TMEM217, C6orf89, GTF2H4, SFTA2, VARS2, MIR4640,
DDR1, SYNGAP1, ITPR3, MUC21, GLT1D1, CCND3, TINAG, BAG6, SNORA38, GSTA2, BMP5, MICB, MIR3925, BNIP5, TRERF1, HLA-DOA, GUCD1, SNRPD3, HLA-DRB5, PSMB9, MDGA1, PHF3, RFPL1S, RFPL1, APOBEC3C,
HLA-C, HCG27, POU5F1, TCF19, C6orf15, CDSN, MUC22, MUCL3, ADCY10P1, SELENOM, INPP5J, POM121L9P, NOTCH4, PRRC2A, MRPS18B, PRR3, MIR877, HLA-E, ABCF1, PPP1R10, GNL1, SEC14L2, CCDC157, KIAA1656, RNF215,
MTFP1, GOLGA8B, MIR548A2, POM121L10P, BCRP3, GGT1, LRRC75B, TOP1P2, PIWIL3, ADORA2A, LHFPL7, CRYBB3, MIR3653, SNORD125, AP1B1, UQCR10, ASCC2, SF3A1, OSM, CASTOR1, TBC1D10A, LIF, GATA6, MTMR3, OR2J3,
LOC100129636, ZNF311, OR2W1, OR2B3, LOC401242, TRIM27, OR14J1, OR5V1, OR12D3, OR10C1, OR12D2, OR11A1, ZMAT5, CLTC, ANKS1A, GRM4, ZFAND3, PTRH2, APOBEC3D, SDK2, MIR4462, SMTN, RCAN2, MLIP-IT1, LOC100128531,
PSORS1C2, PSORS1C1, PLA2G3, SUSD2, GGT5, MIR3928, RNF185, PI16, PIK3IP1, PATZ1, DNAH8, DRG1, LIMK2, MTCH1, HLA-B, SLC35E4, SEC14L4, SDC4P, SLC25A51P1, SEC14L3, SEC14L6, TCN2, PES1, MIR3200, MORC2-AS1,
MORC2, TUG1, NOL12, GGA1, SH3BP1, CDC42EP1, LGALS2, LGALS1, MFNG, CARD10, SGSM1, NIPSNAP1, NEFH, PNPLA1, CABP7, RHBDD3, HORMAD2, DOK6, ADCK1, TAP1, CELF4, OR2H1, DST, PSORS1C3, SEC14L1,
LOC400927, ZSCAN31, ZSCAN9, TOB2P1, ZKSCAN4, ZSCAN26, NKAPL, DAAM2, ZSCAN12, ZSCAN23, SCAND3, GPX5, GLP1R, HLA-DPB1, APOBEC3G, APOBEC3F, CBX7, ZKSCAN3, MGAT5B, CD109, EEF1A1, SLC17A5, YWHAH-AS1, YWHAH, MN1,
RPP21, HLA-L, TRIM26, TRIM40, TRIM10, TRIM15, CALN1, DUSP18, GAL3ST1, OSBP2, ZNF184, ZNF391, ZNF204P, CBX6, DMC1, KDELR3, IFT27, LL22NC01-81G9.3, MIR659, MIR658, CYTH4, ANKRD54, GALR3, CSF2RB, CIMIP4,
TST, NCF4, MPST, H1-0, GCAT, RAC2, SSTR3, IL2RB, PDXP, AP1B1P1, RFPL2, RFPL3S, RFPL3, RTCB, FAM20A, H4C9, H2BC11, H2BC12, H2AC12, H2AC11, MIR3143, PRSS16, LOC100270746, POM121L2, VN1R10P,
KHDC3L, OOEP, DDX43, CGAS, UPB1, MTO1, FOXRED2, THOC5, GAS2L1, RASL10A, EWSR1, EMID1, CD2AP, LINC01012, LOC554223, HCG4, HLA-G, UBD, GABBR1, HLA-F, H3C12, H2BC17, OR2B2, H2AC17, OR2B6,
ZNF165, ZSCAN12P1, MAS1L, KHDC1, DPPA5, KAAG1, MRS2, ALDH5A1, NRSN1, EIF3D, HDGFL1, ZSCAN16, PGBD1, ZKSCAN8, ABT1, ZNF322, MIR4764, FGD2, SRRD, HPS4, TFIP11, ASPHD2, MIR3199-1, MIR3199-2, PITPNB,
TTC28-AS1, GPX6, EIF3L, APOBEC3H, HLA-DQB2, GUSBP2, POLR1H, PPP1R11, DDX17, TRIM31, ISX, HMGCLL1, MIR3909, TOM1, NPTXR, DNAL4, FAM227A, CBY1, TOMM22, JOSD1, SUN2, KIAA1671, XBP1, SLC5A4, CCDC117,
LOC339666, MAFF, KHDC1L, TMEM184B, CSNK1E, C22orf23, POLR2F, CHCHD10, C22orf15, MMP11, VPREB3, ZNF70, DRICH1, MICALL1, MIR30A, MIR30C2, OGFRL1, CTAGE1, C22orf31, H4C12, H2BC15, H2AC15, H4C11, H3C10, LOC100294145,
LOC100131289, H2BC13, H2BC14, H2AC13, H2AC14, H1-5, H4C13, H3C11, H2AC16, MOG, ZFP57, ZNRF3-AS1, FAM135A, SDHAF4, ACOT13, TDP2, C6orf62, H3C8, H2BC10, H4C7, H4C6, H3C7, H2BC9, H2AC2P, H2AC4,
SLC17A4, SLC17A1, ALOX15, TIMP3, HMGN4, HCG11, LOC285819, BTN1A1, BTN2A2, BTN3A2, MIR548J, CRYBA4, BTN2A3P, CRYBB1, BTN3A3, SLC16A8, HMGXB4, BAIAP2L2, MIR4282, RNF39, DNAH17, SLC2A11, MIF, MIF-AS1, HSCB,
DEPDC5, PISD, DERL3, CHEK2, TRIM39-RPP21, TRIM39, SNORD32B, OR2H2, TAS2R43, MCM5, TEF, RASD2, CRYBB2, APOL6, TOB2, PHF5A, CHADL, ZC3H7B, LMBRD1, PVALB, HLA-DPB2, KCTD17, C1QTNF6, TMPRSS6, HLA-J,
CSDC2, PMM1, POLR3H, FBXO7, C22orf42, XRCC6, ACO2, DESI1, ERVFRD-1, SMIM13, NOL7, RANBP9, LOC100130357, SIRT5, TBC1D7, MIR4534, SOX10, IGLL1, RGL4, KCNQ5-AS1, RNF182, LINC00472, IFITM4P, LINC01015, GOLGA8A,
GMNN, KIAA0319, H3C2, SLC17A2, H4C2, TRIM38, H1-1, H4C1, H3C1, SLC17A3, RIPOR2, H4C8, H1-2, H2BC1, H2AC1, CMAHP, SCGN, BTN3A1, PICK1, COL9A1, FAM138A, L3MBTL2, KCTD20, GTPBP1, RANGAP1,
CACNG2, SFI1, NBAT1, PRL, ELOVL2, TMEM14B, MAK, TMEM170B, SOX4, GUSBP11, COL12A1, LOC100506804, COX7A2, CD83, MCUR1, HLA-F-AS1, RAD52, ID4, RABL2B, SMAP1, H1-3, SNORD43, SNORD83A, SNORD83B, SNORD139,
ATF4, RPS19BP1, OTOAP1, HFE, H1-6, H4C3, RNU12, ATP5MGL, CYB5R3, A4GALT, CCDC57, HLA-DQA1, PRR14L, HCG18, HCG17, HMOX1, APOL5, KCNJ4, MB, SLC25A17, DNAJB7, MIR4766, ST13, XPNPEP3, TRIOBP,
TPMT, NHLRC1, BPIFC, ELFN2, LINC00240, TMEM14C, GFOD1, TXN2, SUPT3H, CDC50A, RNF144B, SCARNA27, EEF1E1, PIP5K1P1, BLOC1S5, EEF1E1-BLOC1S5, POLDIP3, SPECC1L, H3C6, GRK3, KDM5A, MIAT, SENP6, IGLL3P, ARFGAP3,
RBM24, NRN1, MIR548A1, EDN1, CPNE5, HULC, SLC35B3, RBX1, KDM1B, KIF13A, DEK, TFAP2A, TFAP2A-AS1, MIR5689, LINC00518, ZNRF3, SLC5A1, PAK1IP1, CD24, FAM8A1, NUP153, TXNDC5, GPLD1, H2BC4, H2AC6,
H2BC8, H2AC8, TPST2, CCDC77, SEZ6L, LARGE-AS1, LOC100506472, TAB1, MIEF1, RPL3, ENTHD1, MGAT3, SLC6A13, HCG26, HCP5, OR2J2, SNRNP48, HCG22, VMP1, HCG9, BMP6, GCLC, DPYSL2, SSR1, PPP1R3G,
MIR3691, BTBD9, RIOK1, RREB1, CAGE1, GCM2, MIR1281, KREMEN1, H4C4, H2BC6, H4C5, H3C4, H2BC7, H2AC7, LOC285847, LOC100130899, FKBP5, BTN2A1, MIR4639, MYLIP, CACNA1I, HTR1B, SEPTIN9, MICA, CABIN1,
CRYBB2P1, PRH1-PRR4, DSP, EIF4ENIF1, RPP40, POLR1HASP, ADTRP, RBFOX2, ADORA2A-AS1, ACR, PACSIN2, HIVEP1, H1-4, LY86, TSPO, MIPEPP3, GMPR, TTLL1, ADSL, GRAP2, MYO6, PDGFB, IMPG1, MCAT, BIK,
RIMS2, CCHCR1, HMGN3-AS1, HMGN3, FILIP1, PARVG, IRAK1BP1, MCHR1, MIR3692, CDYL, APOL2, MAPK8IP2, SERHL, B3GAT2, RRP7A, LINC00654, H3C3, H2BC3, MRTFA, COL19A1, H2BC5, FAM50B, FAM217A, TTLL12, SACK1F,
PNPLA3, LCA5, LOC90834, ELOVL4, MYCT1, FBXO5, MTRF1L, VIP, LOC100506207, RTL6, SYCE3, KLHDC7B, MIR4535, SCO2, IL17REL, PIM3, APOL1, C6orf52, SYCP2L, MIR4466, LOC284933, ARSA, HTATSF1P2, NQO2, TUBB2A,
LOC100507194, LINC01011, TUBB2B, PHIP, CAP2, DCPH1, RMND1, ZBTB2, PRP4K, ECI2, ZBED4, RIPK1, BPHL, TPBG, IBTK, MIR4643, MYO18B, SYNGR1, SAMM50, TUBGCP6, MTRES1, BRD1, ALG12, NCAPH2, LMF2,
MIOX, TENT5A, RIPPLY2, CYB5R4, DTNBP1, ELOVL2-AS1, ADM2, CA10, EFCAB6-AS1, LINC00207, LINC00229, TMEM242, NOX3, HDAC10, MAPK12, MOV10L1, TFB1M, CLDN20, AKAP12, RPL23AP82, SERAC1, CHKB-DT, SERPINB6, SERPINB9, SERPINB9P1,
MIR4645, ATG5, GTF2H5, APOL3, NUP50-DT, KIAA0930, MIR1249, SHANK3, MAS1, TEX56P, MIR4741, RBBP8, TBX18, PANX2, GCNT2, PRSS35, RGS17, TTK, GJA10, CASP8AP2, MRAP2, QRSL1, LOC574538, TYMP, MAPK11,
SRSF12, PNRC1, PM20D2, GABRR1, HEY2, HDDC2, LOC643623, C6orf58, CRYBG1, RNF146, KIAA0408, MTCL3, POPDC3, NEDD9, NF2, SYNJ2-IT1, RWDD2A, LYRM2, PGM3, MDN1, LY86-AS1, LYRM4, LIN28B-AS1, RSPO3, LOC729603,
MRPL18, PNLDC1, TCP1, SNORA29, SNORA20, E2F3, STX7, AIRN, ACAT2, LOC100129518, SIM1, MIR1233-2, MIR1233-1, TAAR5, TAAR3P, SNORA33, SNORD101, SNORD100, RPS12, SLC18B1, LINC00326, NAPG, TAAR6, TAAR8, CLVS2,
POU3F2, VAPA, FABP7, SMPDL3A, HLA-DRB6, PRIM2, CNKSR3, SNAP91, CEP162, MIR4464, RNF217-AS1, MPPED1, PLXNB2, RRAGD, HINT3, TRMT11, UBE2J1, RTN4IP1, MLC1, ECHDC1, POPDC1-AS1, TIAM2, BEND3, CHKB, PRDM1,
DYNLT1, NDUFAF4, F13A1, LPAL2, CENPW, LINC01621, LIN28B, NMBR, TWSG1, RALBP1, TXNDC2, NDUFV2, EP300, TCF21, LINC01312, NT5E, VNN2, VNN3P, WTAP, SNX9, MIR3918, PARVB, MBOAT1, TAAR1, TAAR2,
TAAR9, FBXL4, NFAM1, MDFI, PXDC1, TYMS, CLUL1, TYMSOS, CETN1, ADCYAP1, RAB12, RNGTT, BCLAF1, MTFR2, MIR2113, LINC00470, MAP3K7, SYTL3, DENND6B, IP6K3, DOP1A, HACE1, MIR4465, SMARCA4, IGF2R,
B4GALNT3, CCNC, PRDM13, ME1, SERPINB1, SULT4A1, SYNJ2, PHACTR1, MIR3662, NINJ2, TMEM181, CCDC170, SLC22A3, SERINC1, MMS22L, NUP50, SLC22A1, PLA2G6, GJA1, MANEA, PPP4R1, RNF217, TMEM244, LINC00673, USP14,
THOC1, ANKRD20A5P, OSTCP1, VNN1, PNPLA5, MCHR2, MCHR2-AS1, SNHG5, SNORD50A, SNORD50B, COQ3, UBE3D, PNISR, ARHGAP18, CLIC5, NDC80, MIR3668, SCAF8, YES1, METTL4, VTA1, SHISAL1, LOC100192426, ADAT2, PEX3,
FUCA2, HYMAI, SF3B5, MIR3156-2, SYNCRIP, CITED2, TSTD3P, PDSS2, SMLR1, EZR, LINC01010, WRNIP1, TTC28, NHSL1-AS1, CCDC28A, ALDH8A1, SLC2A12, HMGA1P7, LINC01600, HSF2, LINC01277, SLC22A2, OPRM1, FHL5, UFL1,
LINC01013, ANKRD12, CXADRP3, LRRC30, TAGAP, CYP4F35P, CBX3P2, LOC100132735, TRABD, SELENOO, CIDEA, SH3BGRL2, SOD2, SNX14, TNRC6B, SLC35D3, IL22RA2, CHMP1B, BCKDHB, ANKRD6, CCN2, OLIG3, CEP76, ADGRG6, POTEC,
PTPN2, CTAGE9, OR2A4, ENPP1, PSMG2, LOC285740, LTV1, FOXC1, LOC645434, TPD52L1, AFG3L2, TUBB6, CRELD2, THEMIS, PLG, GPR63, RRP7BP, ABRACL, REPS1, ARG1, LINC00668, ROCK1P1, LOC100507462, USP45, MYB,
ARHGAP28, MTCL1, APCDD1, LOC100422737, MED23, RSPH3, FAXC, ESR1, RARS2, SLC35A1, MIR4526, LRFN2, SMCHD1, FNDC1, NHEG1, MPPE1, LINC01590, LOC100130476, AKIRIN2, SPACA1, MYL12B, LOC153910, PLEKHG1, PDE7B

Gene set: CL11
Human lung adenocarcinoma cell line. (BRENDA Tissue and Enzyme Source Ontology, BTO_0003341)
